# Inh L3-5 VIP IGDCC3, allen brain

Organism: Homo sapiens
Source: Human Reference Atlas ASCT+B tables
Organ: allen brain
References: Bakken, Trygve E et al. 2021. “Comparative Cellular Analysis of Motor Cortex in Human, Marmoset and Mouse.” Nature 598 (7879): 111–19. https://doi.org/10.1038/s41586-021-03465-8.; https://doi.org/10.1038/s41586-021-03465-8

Gene markers (2):
- EREG (epiregulin)
- NOX4 (NADPH oxidase 4)

Located in: Primary motor cortex
